Organism: Mus musculus
Source: miEAA, NPInter mature

microRNAs (3):
mmu-miR-532-5p, mmu-miR-151-3p, mmu-miR-668-3p

microRNA set: NONMMUG005025
